Organism: Caenorhabditis elegans
Source: WormBase anatomy annotations

Genes expressed here (4):
- hcp-3 (Histone H3-like centromeric protein hcp-3): uncertain, WBPaper00005281
- elt-6 (Transcription factor elt-6): WBPaper00004833
- egl-18 (Putative transcription factor egl-18): WBPaper00004833
- nhr-2 (Nuclear hormone receptor family member nhr-2): uncertain, WBPaper00002779

Genes expressed here: WBPaper00040986 (6):
egl-27 myrf-2 nhr-49 saeg-2 sup-37 zip-8

Structure: ABalpapppp
embryonic cell
Identifier: WBbt:0006238
Parent terms: is a embryonic cell
